Gene list: hsa-miR-4796-5p
Species: Homo sapiens
Database: Enrichr library TargetScan microRNA 2017
Set type: predicted targets of a microRNA
Resource: http://www.targetscan.org/

Genes (1624):
A1CF, AARD, AARSD1, ABCC4, ABCG1, ABCG2, ABCG4, ABHD10, ABHD5, ABL1, ACACB, ACBD5, ACBD7, ACKR2, ACSL6, ACSM2A, ACTR1A, ACVR1C, ADAM22, ADAMTS15, ADAMTS19, ADARB1, ADAT2, ADCY1, ADD2,
ADGRE2, ADGRF2P, ADH4, ADH5, ADRA1A, AFAP1, AFDN, AFF4, AGFG1, AGO4, AGPAT5, AGPS, AGTR2, AHI1, AICDA, AIMP1, AJAP1, AK2, AK9, AKAP10, AKR1B10, ALAD, ALCAM, ALDH1A3, ALKBH8,
ALPK3, AMOTL1, ANAPC16, ANAPC7, ANGEL2, ANK1, ANKEF1, ANKH, ANKRD22, ANKRD28, ANKRD34C, ANKRD6, ANKS6, ANTXR1, ANTXR2, ANXA4, AOX1, AP5Z1, APBB2, APC, APOL6, APOOL, AQP11, ARFIP1, ARHGAP11A,
ARHGAP20, ARHGAP26, ARHGAP28, ARHGAP29, ARHGAP32, ARHGAP5, ARHGEF26, ARID2, ARIH2OS, ARK2N, ARL13A, ARL15, ARL3, ARL4C, ARL5B, ARL8B, ARMC8, ARNT2, ARPP21, ARRDC2, ARSD, ASB11, ASH1L, ATG2B, ATG4A,
ATL2, ATM, ATOH8, ATP10B, ATP11A, ATP11C, ATP13A3, ATP2B2, ATP2B4, ATP5MC3, ATP5MF-PTCD1, ATP6V0A2, ATP6V1A, ATP8A1, ATP8B3, ATXN10, ATXN3, ATXN7L3B, AUTS2, AZI2, B3GALT2, B4GALT5, B4GALT6, BACH1, BAG2,
BAK1, BBX, BCAP29, BCAT1, BCL10, BCL11A, BCO2, BDH2, BDP1, BIN2, BIRC6, BIVM, BLCAP, BLOC1S2, BLOC1S4, BLOC1S5, BLOC1S6, BLTP2, BLTP3A, BMP3, BMP4, BMP7, BMP8B, BNC2, BNIP3,
BNIP3L, BPIFB1, BRAF, BRD3, BTBD9, BUB1, C10orf67, C17orf67, C18orf63, C19orf25, C1orf141, C1orf21, C1QBP, C1QL3, C2CD2, C2CD4A, C2orf68, C3orf62, C4orf33, C5orf22, C6orf47, C7orf57, C8orf33, C9orf152, C9orf85,
CA3, CACNA1E, CACNA1G, CACNA1I, CACNB2, CACUL1, CACYBP, CADM2, CADPS2, CALN1, CAMK2G, CAMSAP1, CAP2, CAPN14, CAPN6, CAPN7, CASP14, CASR, CATSPERT, CAV2, CBFA2T2, CBFB, CBL, CBR4, CBX5,
CCDC102B, CCDC141, CCDC144A, CCDC186, CCDC50, CCDC62, CCDC83, CCDC89, CCDC93, CCDC9B, CCNC, CCND1, CCND3, CCNT2, CCP110, CCPG1, CCSAP, CCSER1, CD1C, CD24, CD276, CD28, CD2BP2, CD33, CD4,
CD59, CD86, CD8A, CD99L2, CDC14A, CDC14B, CDC40, CDC42BPA, CDC42EP3, CDCP2, CDH17, CDK12, CDK6, CDRT4, CDYL, CEBPG, CELF3, CELF5, CENPA, CENPN, CEP128, CEP20, CEP350, CEP57, CERS3,
CERS6, CERT1, CFAP65, CFAP97, CHAMP1, CHD6, CHD9, CHGB, CHIC1, CHKA, CHL1, CHML, CHMP3, CHN2, CHST3, CILK1, CIPC, CISD2, CLCC1, CLCN6, CLDN1, CLDN10, CLDN2, CLIC4, CLIC5,
CLYBL, CMKLR1, CMTM4, CNGA2, CNKSR3, CNOT11, CNOT6L, CNOT7, CNST, CNTNAP1, CNTNAP2, COG5, COG6, COL19A1, COL21A1, COL4A2, COMT, COPS2, COQ10B, COX10, COXFA4, CPED1, CPM, CPPED1, CPSF6,
CR1, CRCP, CREB3L2, CREB5, CREG1, CRLS1, CRNKL1, CRY1, CRY2, CSDE1, CSF3R, CSRNP3, CTNNB1, CTPS1, CTSA, CTSB, CTSC, CUTC, CUX2, CXCR5, CYB561, CYFIP2, CYP19A1, CYP1A1, CYP1B1,
CYP26B1, CYP27C1, CYREN, CYTH3, CYTH4, CYTIP, CYYR1, DCAF10, DCAF12L1, DCAF7, DCDC1, DCLRE1C, DCP1A, DCUN1D1, DCUN1D5, DCX, DDHD1, DDR1, DDX3X, DDX46, DDX52, DDX55, DENND11, DENND5B, DENND6A,
DEPDC1, DGKB, DGKI, DHX33, DHX58, DIO2, DIP2A, DKK2, DLGAP1, DLGAP2, DLX4, DMD, DNAH8, DNAI3, DNAJC27, DNALI1, DNER, DNM1L, DNM3, DNMBP, DOCK3, DOK6, DPF2, DPH5, DPPA3,
DPPA4, DSC2, DSCAML1, DSE, DSEL, DSG2, DSN1, DSTYK, DTD2, DTL, DTNA, DUSP10, DUSP16, DVL3, DYNC2I1, DYNLT5, E2F2, E2F6, EAF1, EBF1, ECPAS, ECT2, EDA2R, EDEM3, EDN3,
EEF1A1, EFCAB13, EFNB2, EGF, EGLN1, EHD2, EHD3, EIF4E3, EIF4ENIF1, EIF5AL1, ELAPOR1, ELAPOR2, ELAVL3, ELF5, ELK3, ELK4, ELOVL6, EMP2, ENPP1, ENTPD1, ENTPD3, EOGT, EP300, EPB41, EPG5,
EPHA5, EPHA7, EPM2A, ERAP1, ERCC4, ERGIC1, ERP29, ESYT2, ETNK1, ETS1, ETV1, EXD2, EXOC6, EXPH5, EYS, F5, FABP2, FAM110C, FAM120AOS, FAM124A, FAM133B, FAM184A, FAM199X, FAM219B, FAM76B,
FAM8A1, FAXC, FBXL18, FBXL20, FBXO11, FBXO25, FBXO33, FBXO40, FBXO47, FBXO5, FCGR1A, FCRL1, FCRL5, FEM1C, FFAR4, FGF2, FGF7, FGFR1OP2, FIGN, FKBP1A, FMN1, FMNL2, FMO2, FMR1, FNDC9,
FOLR3, FOXD4, FOXD4L1, FOXD4L3, FOXD4L6, FOXE1, FOXJ2, FOXN2, FOXO1, FPGT, FPR2, FPR3, FRG2, FRG2C, FRMPD4, FRRS1, FRS2, FUCA2, FUNDC2, FUT9, FXYD3, FYRD1, FZD10, FZD3, FZD5,
G2E3, GAB1, GABBR1, GABPA, GABPAP1, GABRA4, GABRE, GABRG1, GABRG2, GABRR2, GALK2, GALNT13, GALNT4, GALR1, GAN, GAREM2, GARRE1, GAS1, GAS2, GAS2L2, GASK1A, GATM, GBP4, GBP5, GBX2,
GCLM, GCOM1, GDAP2, GEMIN5, GGA2, GGA3, GGCX, GHR, GHSR, GIMAP8, GINS1, GJA5, GJB2, GJB6, GJC1, GK, GK5, GLDC, GLIS3, GLO1, GLS2, GLT8D1, GNAZ, GNB4, GNG12,
GNL3L, GOLM2, GPATCH11, GPATCH2, GPD1L, GPD2, GPLD1, GPM6B, GPR65, GPR85, GPRIN3, GRAMD2A, GRB10, GREM1, GREM2, GRIA1, GRK6, GSK3B, GTF2A1, GTF2A2, GTF2F2, GUCD1, GUCY1A1, GUF1, H2AJ,
H2AZ2, HABP4, HACD4, HAP1, HAUS2, HAUS3, HCN3, HCN4, HDHD2, HEBP2, HECA, HEMGN, HEMK1, HEMK2, HHIP, HIPK2, HIVEP1, HLF, HM13, HMG20A, HMGCS2, HNRNPA2B1, HNRNPF, HNRNPK, HNRNPUL2,
HOMER1, HOXA4, HOXC9, HPCA, HPRT1, HS1BP3, HS2ST1, HSPA12A, HSPA6, HTT, HYAL1, IARS1, ICA1L, ICAM1, ID4, IFI44L, IFNA8, IFT22, IFT70B, IGF1, IGF1R, IGF2R, IKZF2, IKZF3, IL10,
IL17RD, IL21R, IL26, IL5, IMP4, IMPA1, ING3, INPP5A, INPP5B, INSL6, INTS6, IPCEF1, IPMK, IPPK, IQSEC2, IRAK3, IREB2, IRF1, IRF2BP2, IRF2BPL, IRS1, IRX2, ITFG2, ITGA10, ITGB8,
ITIH6, ITK, JCAD, JUP, KAT2B, KAT6A, KAT8, KCNC1, KCNE1, KCNG4, KCNH1, KCNIP2, KCNJ14, KCNJ16, KCNJ3, KCNMA1, KCNQ3, KCNS2, KCTD10, KCTD16, KCTD2, KCTD7, KDM1B, KDSR, KHDC1,
KHNYN, KIAA0753, KIAA1143, KIAA1217, KIAA1549, KIF1A, KIF9, KLB, KLF1, KLF12, KLF17, KLF6, KLF8, KLHL20, KLHL24, KLHL32, KLHL5, KLHL6, KPNA4, KPNA6, KRAS, KRIT1, KRT222, KSR2, L2HGDH,
LACC1, LAMP2, LAMP3, LAPTM4B, LARP4, LAX1, LCN10, LCOR, LEPR, LEPROTL1, LGI2, LHFPL2, LHX1, LHX6, LIFR, LIG3, LILRA6, LIMK2, LIN54, LIX1, LMLN, LMO7, LMX1A, LONP2, LONRF2,
LPA, LPP, LRAT, LRP1B, LRP2, LRP2BP, LRP6, LRP8, LRPAP1, LRRC14, LRRC18, LRRC57, LRRFIP1, LRRN1, LRTOMT, LSAMP, LUM, LURAP1L, LUZP2, LYPD6, LYPLA1, LYPLAL1, MAD2L1BP, MAF, MAGT1,
MAIP1, MANEA, MAP3K1, MAP3K2, MAP4K1, MAP7D1, MAP9, MAPK1IP1L, MAPRE2, MARCHF9, MBL2, MBNL1, MBNL3, MBP, MDM4, MECR, MED7, MEF2A, MEF2C, MEP1A, MEST, MET, METAP1, MEX3C, MFAP3,
MFAP5, MFF, MFSD6, MGA, MGAT3, MGAT4A, MGST2, MIA2, MIB1, MICOS10, MIDN, MIMS1, MIOS, MIPOL1, MLEC, MLPH, MOB1A, MOSMO, MPC2, MPEG1, MPHOSPH9, MPPED2, MPRIP, MPV17, MPV17L,
MPZL2, MR1, MRGPRX2, MRM2, MROH9, MRPS16, MRPS18C, MS4A1, MSL2, MSRB1, MTF1, MTG2, MTMR9, MTPAP, MTR, MTRF1L, MXD1, MXRA5, MYCBP, MYCL, MYH10, MYH14, MYNN, MYO1E, MYO5B,
MYO6, MYSM1, N4BP2, N4BP2L1, N4BP2L2, NAA16, NAA50, NAPEPLD, NAV3, NCCRP1, NCMAP, NCOA1, NCOA3, NDFIP2, NDUFAF1, NECAB1, NECTIN4, NEMP2, NETO1, NFASC, NFS1, NHLRC2, NIBAN1, NIP7, NIPA1,
NIPAL1, NKAPD1, NKTR, NLGN3, NLRP8, NMNAT3, NMT2, NOD2, NOL11, NOM1, NOS3, NOTCH2, NOXRED1, NPR3, NR0B2, NR2C2, NR4A1, NRIP3, NRK, NRSN2, NSD1, NSL1, NSUN4, NT5C2, NT5M,
NTRK2, NUCKS1, NUDCD1, NUDT12, NUDT16, NUDT4, NUP188, NUPR1, OCA2, OCLN, OCRL, ODF2L, OLIG2, ONECUT2, OR4C11, OR7D2, OR9Q1, OSBPL3, OSBPL8, OSGEP, OSMR, OST4, OSTM1, OTUD3, OTUD5,
OTULINL, OXTR, P2RX7, P2RY1, PABPC1, PABPC1L2A, PABPC1L2B, PACRG, PACRGL, PAFAH1B2, PALM2AKAP2, PAN3, PAPOLG, PAQR9, PARD6G, PARM1, PARP11, PARP14, PARP9, PAX4, PAX6, PBRM1, PBX1, PCARE, PCBD2,
PCDH11X, PCDH11Y, PCDH15, PCDH18, PCDH9, PCDHB3, PCDHB4, PCDHB6, PCDHB9, PCF11, PCP4, PCYT1B, PCYT2, PDCD2, PDE10A, PDE11A, PDE1C, PDE4DIP, PDE6A, PDGFD, PDGFRA, PDK1, PDK3, PDLIM1, PDLIM5,
PDPK1, PDPR, PDXK, PDZD2, PELI1, PELI2, PERP, PEX14, PEX3, PEX7, PGM2L1, PGRMC1, PHC3, PHF14, PHF20L1, PHF24, PHLPP1, PHYHIPL, PIGL, PIK3AP1, PIK3C2A, PIK3CG, PIK3R1, PIN4, PISD,
PKHD1, PLAG1, PLAT, PLCE1, PLCL1, PLCXD3, PLEKHA1, PLEKHB1, PLEKHG1, PLEKHG7, PLEKHH1, PLEKHM2, PLEKHM3, PLIN1, PLPP3, PLRG1, PMEPA1, PMP2, PMPCB, PMS1, POC1B-GALNT4, POGK, POLI, POLR1F, POLR2M,
POLR3A, POP4, POPDC1, POPDC3, POT1, POU2F1, POU3F2, POU5F1, PPDPFL, PPIE, PPM1A, PPM1B, PPM1E, PPM1K, PPP1CB, PPP1R12B, PPP1R16B, PPP1R17, PPP1R2, PPP1R8, PPP2R2D, PPP2R3A, PPP3CB, PRDM10, PRDM16,
PRDM2, PRELID1, PRH2, PRKCA, PRKCD, PRKCE, PRMT2, PROS1, PROSER1, PROSER2, PRP4K, PRPF18, PRR11, PRR14L, PRR20A, PRR20B, PRR20C, PRR20D, PRR20E, PRR27, PRR5L, PRRC2B, PRTG, PSMA5, PSMB11,
PSMC2, PSME3IP1, PTCD1, PTCHD1, PTCHD4, PTGER3, PTGER4, PTGR3, PTGS1, PTN, PTP4A2, PTPN11, PTPN14, PTPN2, PTPN21, PTPRD, PURA, PURB, PUS3, PUS7, PZP, QKI, RAB10, RAB11FIP1, RAB11FIP4,
RAB14, RAB15, RAB27A, RAB27B, RAB33B, RAB37, RAB3B, RAB5A, RAB6B, RAD18, RAD50, RAD51B, RANBP10, RAP1B, RAP2B, RAP2C, RARRES1, RASA1, RASA3, RASA4, RASGRP1, RASL10B, RASSF6, RBFA, RBM12,
RBM19, RBM26, RBM41, RBMS2, RBP2, RCHY1, RDX, RECQL5, REEP1, REEP5, REG4, REPS2, REST, RET, RETREG1, REV3L, RFPL4B, RFXAP, RGS11, RGS13, RGS21, RGS3, RGS5, RIMKLA, RIMS1,
RIOX2, RIPK4, RLIM, RMND5A, RND1, RNF103-CHMP3, RNF144A, RNF144B, RNF150, RNF152, RNF168, RNF213, RNF215, RNF220, ROM1, RP9, RPL27A, RPRD1B, RPRD2, RPS23, RPS29, RPS6KA6, RPTN, RRAD, RREB1,
RRM2, RRP15, RSPO1, RSRC2, RTF1, RTN4, RUBCNL, RUFY3, RUNX1, RUNX1T1, RWDD3, RYBP, S100PBP, SALL2, SAMD8, SAMD9, SAP130, SAP30L, SATB1, SATB2, SBF1, SBNO1, SCAF8, SCD5, SCN3B,
SDC2, SEC22A, SECISBP2L, SEH1L, SEMA3C, SEMA3F, SENP5, SENP6, SEPTIN8, SERINC5, SERP1, SERPINA10, SERPINB5, SERPINB8, SESTD1, SETBP1, SETX, SFRP4, SFTPB, SFXN1, SFXN3, SGCD, SGMS1, SH2D4A, SH3BP4,
SH3GLB1, SH3RF1, SH3TC2, SHANK2, SHC4, SHCBP1, SHISA7, SHISAL1, SHROOM2, SHROOM3, SHROOM4, SIAH2, SIGMAR1, SIM1, SIRAL2, SIRT5, SKP1, SLAMF8, SLC10A2, SLC10A7, SLC11A1, SLC12A2, SLC15A2, SLC16A14, SLC16A2,
SLC17A4, SLC19A3, SLC19A4P, SLC1A1, SLC1A2, SLC1A3, SLC22A3, SLC24A2, SLC24A4, SLC25A17, SLC25A19, SLC25A36, SLC26A11, SLC26A7, SLC28A3, SLC2A2, SLC30A10, SLC30A5, SLC33A1, SLC35B4, SLC35C1, SLC35E1, SLC36A3, SLC38A7, SLC39A10,
SLC39A14, SLC39A8, SLC39A9, SLC41A2, SLC44A5, SLC4A4, SLC5A7, SLC6A15, SLC6A16, SLC6A19, SLC6A6, SLC7A1, SLC7A11, SLC7A14, SLC7A2, SLCO1A2, SLFN5, SLITRK4, SMAD2, SMAD5, SMC5, SMIM12, SMIM20, SMIM7, SMU1,
SNAI2, SNAP25, SNTB1, SNTB2, SNTN, SNX1, SNX20, SNX25, SOCS4, SOCS6, SORBS2, SORL1, SORT1, SOS1, SOX11, SP100, SP2, SP7, SPARC, SPATA31D3, SPATA31D4, SPATS2L, SPEF2, SPG7, SPIN4,
SPOCK1, SPON1, SPTBN5, SPZ1, SRD5A2, SREK1IP1, SRGAP2, SRSF1, SRSF2, SRSF8, SSH2, SSR1, ST18, ST6GAL2, ST6GALNAC5, ST8SIA1, ST8SIA3, ST8SIA4, STAG3L4, STARD5, STC2, STK17A, STK17B, STK35, STKLD1,
STN1, STRN, STXBP5, STXBP5L, SUCLG2, SUCNR1, SUDS3, SUFU, SULT1E1, SV2B, SVOP, SYNJ2BP, SYNPO2, SYT1, SYT10, SYT14, TAB2, TAF1B, TAF2, TAFA2, TANC2, TAOK1, TAPT1, TAS2R20, TBC1D12,
TBC1D5, TBC1D8B, TBCCD1, TBCEL, TBL1XR1, TCAF1, TCEAL1, TCEANC2, TCERG1, TCF4, TDRD6, TEAD1, TEKT4P2, TENM1, TENT4A, TENT4B, TENT5C, TENT5D, TERF1, TET2, TEX14, TEX261, TEX28, TFEC, TGFA,
TGFBR1, THAP6, THEM4, THRB, TIFA, TIMELESS, TIPARP, TJP1, TJP2, TK2, TLCD2, TLCD3A, TLCD4, TLK1, TLR7, TMED10, TMED5, TMED7, TMEFF2, TMEM101, TMEM123, TMEM132B, TMEM154, TMEM167A, TMEM167B,
TMEM169, TMEM170B, TMEM182, TMEM212, TMEM215, TMEM220, TMEM236, TMEM237, TMEM26, TMEM263, TMEM268, TMEM33, TMEM47, TMEM59, TMF1, TMOD1, TMOD2, TMPO, TMPRSS2, TMPRSS4, TNFSF14, TNKS, TNNI1, TNS4, TOLLIP,
TOMM70, TOP2B, TOPAZ1, TOR1AIP2, TP53I11, TP53I3, TP53RK, TP53TG3, TP53TG3B, TP63, TPR, TPRG1, TRAM1, TRAM2, TRAPPC3L, TRDMT1, TRERF1, TRIM2, TRIM23, TRIM29, TRIM33, TRIM44, TRIM58, TRMT11, TRPS1,
TSEN15, TSPAN14, TSPAN2, TSPAN7, TSPYL1, TSPYL5, TSSK1B, TTC33, TTC39C, TTPAL, TULP4, TUSC3, TVP23C-CDRT4, TXNDC5, TXNRD1, UBA5, UBE2D1, UBE3A, UBFD1, UBLCP1, UBN1, UBN2, UBP1, UBXN2B, UFD1,
UFL1, UFM1, UGGT1, UHMK1, UNC80, UNK, UPK1B, USP13, USP22, USP31, USP36, USP42, USP51, UTP25, UTY, VAMP1, VAMP4, VAMP7, VCAM1, VCAN, VCPIP1, VDR, VEGFA, VEPH1, VEZT,
VGLL4, VNN1, VNN2, VPS13A, VPS36, VPS37A, VPS37C, VPS4B, WASL, WDHD1, WDR33, WDR35, WDR36, WDR43, WDR72, WDR77, WNT10A, WNT5A, WSB1, WSCD1, WSCD2, WWTR1, XK, XKR4, XPR1,
YAF2, YIPF3, YIPF6, YTHDC2, ZBTB11, ZBTB21, ZBTB34, ZBTB39, ZBTB40, ZBTB43, ZBTB44, ZBTB9, ZC3H11A, ZC3H12B, ZC3H12C, ZC3H6, ZC3H8, ZDBF2, ZDHHC15, ZDHHC18, ZDHHC20, ZDHHC23, ZDHHC3, ZEB1, ZFAND1,
ZFAND5, ZFAT, ZFP1, ZFP14, ZFP36, ZFP91, ZFX, ZFYVE28, ZHX3, ZIC2, ZKSCAN1, ZKSCAN2, ZMYM2, ZMYM6, ZNF106, ZNF12, ZNF140, ZNF148, ZNF217, ZNF235, ZNF236, ZNF25, ZNF26, ZNF264, ZNF275,
ZNF277, ZNF28, ZNF281, ZNF283, ZNF347, ZNF37A, ZNF395, ZNF398, ZNF41, ZNF425, ZNF439, ZNF440, ZNF441, ZNF449, ZNF45, ZNF493, ZNF503, ZNF507, ZNF512, ZNF518A, ZNF561, ZNF563, ZNF564, ZNF568, ZNF576,
ZNF577, ZNF618, ZNF626, ZNF641, ZNF644, ZNF652, ZNF678, ZNF697, ZNF704, ZNF709, ZNF718, ZNF75D, ZNF780A, ZNF781, ZNF81, ZNF829, ZNF84, ZNF91, ZNHIT3, ZNRF2, ZRANB2, ZSCAN26, ZSCAN32, ZXDC
